Organism: Homo sapiens
Source: MSigDB 2026.2.Hs, Human Phenotype Ontology

Members (97):
ABCC9, ADAMTSL2, AFF3, ARCN1, ARID1B, ATP7A, ATRX, B3GALT6, B4GALT7, BCR, BGN, CANT1, CBFB, CCDC47, COG1, COG4, COG8, COL11A1, COL2A1, COL9A1, COL9A2, COL9A3, CRKL, CSGALNACT1, DLK1,
DVL1, DVL3, EED, EIF2AK3, ENPP1, ERCC6, EXT1, EXT2, EXTL3, EZH2, FAM177A1, FBXO22, FEM1B, FLNA, FUCA1, FZD2, GALNS, GJB2, GJB6, GLB1, GLI3, GNPTAB, GTF2E2, HNRNPH1, HNRNPK,
HNRNPR, HSPG2, IDUA, IFIH1, JPH1, KCNJ8, KDELR2, LMNA, LMX1B, MAN2B1, MAPK1, MEG3, MGAT2, NFIX, NGLY1, NRCAM, ORC1, OTUD5, PDE4D, POP1, PRKAR1A, RAB23, RBM8A, RBSN, RFC4,
RNU6ATAC, RPS6KA3, RTL1, SHOX, SIL1, SLC10A7, SLC12A2, SLC2A10, SLC35A2, SLC35B2, STXBP1, TGFB1, TGFB3, TOMM7, TRIP11, UBE3C, UFC1, WDR83OS, WNK3, WNT5A, XYLT1, ZMPSTE24

Gene set: HP_COXA_VALGA
Coxa valga. Coxa valga is a deformity of the hip in which the angle between the femoral shaft and the femoral neck is increased compared to age-adjusted values (about 150 degrees in newborns gradually reducing to 120-130 degrees in adults). [https://orcid.org/0000-0002-0736-9199, https://orcid.org/0000-0002-6670-9157]
Exact source: HP:0002673
